Organism: Homo sapiens
Source: Enrichr library Enrichr Submissions TF-Gene Coocurrence
Set type: genes that most often occur with a transcription factor in gene lists submitted by users
Resource: http://amp.pharm.mssm.edu/Enrichr

Genes (299):
ABCA1 ACTB ACTG1 ACTN1 ADAMTS1 ADD3 ADM AHNAK ALDOA ANXA1 ANXA2 ANXA5 APOE APP ARHGDIB ARID5B ARL4C ARRDC3 ATF3 ATP1B1 AURKB B2M BCL6 BHLHE40 BTG1
BTG2 C3 CA2 CALM1 CAPG CCN1 CCN2 CCND1 CCND2 CCNL1 CD44 CD74 CD9 CDK6 CDKN1A CEBPB CEBPD CELSR1 CFL1 CIRBP CITED2 CLIC4 CLU COLEC11 COTL1
CRIP1 CST3 CSTB CTDSP2 CTSB CTSC CTSS CXCR4 CXXC5 CYBA CYP1B1 DAB2 DDIT4 DDR2 DHRS3 DLC1 DNPEP DPYSL2 DUSP1 DUSP4 DUSP5 DUSP6 EEF1A1 EEF2 EFNA2
EGR1 EIF1 EMP1 EMP3 ENC1 ENO1 EPAS1 EPHA2 ERRFI1 ETS1 ETS2 EZR F3 FKBP5 FLNA FLNB FN1 FOS FOSB FOSL2 FOXO1 FOXO3 FTH1 FXYD5 GADD45A
GADD45B GAPDH GDF15 GJA1 GLUL GRN GSN H3-3B HES1 HHAT HIF1A HMGB2 HMOX1 HOOK1 HOOK2 HSP90AA1 HSP90AB1 HSPA5 HSPA8 HSPB1 ID1 ID2 ID3 IER2 IER3
IER5 IFITM1 IFITM2 IFITM3 IGFBP4 IGFBP5 IGFBP7 INSIG1 IRF1 IRF2BP2 IRF2BPL IRS2 ITGA6 ITM2B ITM2C JAG1 JUN JUNB JUND KCTD12 KLF10 KLF13 KLF2 KLF4 KLF6
KLF9 LAPTM5 LASP1 LCP1 LDHA LDLR LGALS1 LGALS3 LGALS3BP LITAF LMNA LRIG1 LY6E MAF MAFB MALAT1 MARCKS MARCKSL1 MAT2A MBNL1 MCL1 MKNK2 MLF2 MRPS12 MRPS7
MRTFA MSN MT2A MYC MYH9 MYLIP NAMPT NCOA3 NDRG1 NEAT1 NFE2L2 NFIA NFIB NFKBIA NFKBIZ NOTCH2 NR3C1 NR4A1 NR4A2 NRIP1 ODC1 PABPC1 PDPK1 PFKFB3 PFN1
PHLDA1 PIK3R1 PIM1 PKM PLEC PLIN2 PLK2 PLPP3 PMAIP1 PMP22 PNRC1 POLR1G PPP1R15A PRG2 PRKCSH PRNP PSAP PTGER4 PTMA PTP4A3 PXDN RAB31 RGCC RGS2 RHOB
RND3 RPL13A RPLP0 RPS14 RRM2 RUNX1 S100A10 S100A11 S100A4 S100A6 SAT1 SDC4 SELENOP SGK1 SH3BGRL3 SIK1 SLC2A1 SLC2A3 SLC38A2 SLC7A5 SMAD3 SMAD7 SMIM29 SOCS3 SORL1
SOX4 SOX9 SPARC SPRY1 SPRY2 SRGN STAT1 STOM SULF2 TAGLN2 TCF7L2 TFRC TGFBI TGFBR2 TGFBR3 TGIF1 THBS1 TIMP1 TIMP2 TIMP3 TIPARP TMSB10 TMSB4X TNFAIP3 TNS1
TNS3 TOB1 TPM1 TPT1 TRAF3 TRIB1 TSC22D1 TSC22D3 TUBA1A TUBA1B TUBB TXNIP UBC UCP2 VCAN VEGFA VIM XBP1 YWHAZ ZEB2 ZFHX3 ZFP36 ZFP36L1 ZMIZ1

Gene list: ZFP36L2
